GO term: protein O-linked glycosylation via glucose
Species: Sus scrofa
Database: Gene Ontology annotations
Description: A glycoprotein biosynthetic process starting with the covalent linkage of a glucose via a beta-glycosidic bond to the oxygen atom of a serine, threonine or tyrosine side chain in a protein, which can be further elongated with the sequential addition of sugar units resulting in the formation of a protein O-linked glycan.
Identifier: GO:0180059
Parent terms: is a protein O-linked glycosylation
Aspect: biological process
Evidence codes: IEA electronic annotation

Genes annotated directly: involved in, IEA (6):
- GXYLT1 (glucoside xylosyltransferase 1)
- GXYLT2 (glucoside xylosyltransferase 2)
- POGLUT1 (protein O-glucosyltransferase 1)
- POGLUT2 (protein O-glucosyltransferase 2)
- POGLUT3 (protein O-glucosyltransferase 3)
- XXYLT1 (xyloside xylosyltransferase 1)
